Relations of Homo sapiens HDAC7 in MSigDB transcription factor motif sets, through Pathway Commons

HDAC7 has its expression controlled by MEF2A; MTF1; TBP; TCF3.